# nuclear polyadenylation-dependent snoRNA catabolic process

Organism: Sus scrofa
Source: Gene Ontology annotations
Aspect: biological process
Evidence codes: IBA biological aspect of ancestor

The chemical reactions and pathways occurring in the nucleus and resulting in the breakdown of a small nucleolar RNA (snoRNA) molecule, initiated by the enzymatic addition of a sequence of adenylyl residues (polyadenylation) at the 3' end the target snoRNA.

Genes annotated directly (1):
- ZCCHC7 (zinc finger CCHC-type containing 7): involved in, IBA

Identifier: GO:0071036
Parent terms: is a sno(s)RNA catabolic process; is a nuclear RNA surveillance
